BIOCARTA_EDG1_PATHWAY
Rattus norvegicus, MSigDB C2, Enrichment Map gene sets

Note: members projected from human orthologs

Genes (20):
Rac1, Pik3cg, Mapk3, Mapk1, Rhoa, Plcb1, S1pr1, Itgav, Prkca, Sphk1, Sphkap, Asah1, Akt1, Pik3r1, Prkcb, Smpd1, Smpd2, Pdgfa, Pdgfra, Adcy1
